# MYO16

Organism: Homo sapiens
Source: Harmonizome dataset Pathway Commons Protein-Protein Interactions
Set type: interacting protein
Association: protein-protein associations from low-throughput or high-throughput protein-protein interaction data
Measurement: association by data aggregation

myosin XVI.  (NCBI Entrez Gene Database, 23026)

Genes (8):
- ACOT9 (acyl-CoA thioesterase 9)
- ARHGAP26 (Rho GTPase activating protein 26)
- CYFIP1 (cytoplasmic FMR1 interacting protein 1)
- NCKAP1 (NCK associated protein 1)
- NRXN1 (neurexin 1)
- PIK3R1 (phosphoinositide-3-kinase regulatory subunit 1)
- PPP1CA (protein phosphatase 1 catalytic subunit alpha)
- PPP1CC (protein phosphatase 1 catalytic subunit gamma)

Link: http://www.ncbi.nlm.nih.gov/gene/23026
